Gene list: Inhibin A complex
Species: Homo sapiens
Database: Enrichr library Jensen COMPARTMENTS
Set type: proteins located in a subcellular compartment
Resource: http://compartments.jensenlab.org/

Genes (105):
- SMAD2 (SMAD family member 2)
- GDF1 (growth differentiation factor 1)
- AMFR (autocrine motility factor receptor)
- SNRNP40 (small nuclear ribonucleoprotein U5 subunit 40)
- PAX2 (paired box 2)
- LINC01150 (long independently transcribed non-coding RNA 1150)
- TGFB2 (transforming growth factor beta 2)
- ADAM12 (ADAM metallopeptidase domain 12)
- DKK3 (dickkopf Wnt signaling pathway inhibitor 3)
- ACVR1 (activin A receptor type 1)
- GDF10 (growth differentiation factor 10)
- BAMBI (BMP and activin membrane bound inhibitor)
- RIN3 (Ras and Rab interactor 3)
- ACVR2B (activin A receptor type 2B)
- PAPPA2 (pappalysin 2)
- BMPR2 (bone morphogenetic protein receptor type 2)
- NCOA3 (nuclear receptor coactivator 3)
- MRC1 (mannose receptor C-type 1)
- MME (membrane metalloendopeptidase)
- ROBO4 (roundabout guidance receptor 4)
- ACTA1 (actin alpha 1, skeletal muscle)
- PRL (prolactin)
- MEOX2 (mesenchyme homeobox 2)
- TRPC6 (transient receptor potential cation channel subfamily C member 6)
- BMP6 (bone morphogenetic protein 6)
- AMHR2 (anti-Mullerian hormone receptor type 2)
- SULT2A1 (sulfotransferase family 2A member 1)
- BMP3 (bone morphogenetic protein 3)
- ONECUT3 (one cut homeobox 3)
- SEM1 (SEM1 26S proteasome subunit)
- GDF9 (growth differentiation factor 9)
- ESS2 (ess-2 spliceosome associated protein)
- CDK10 (cyclin dependent kinase 10)
- INS (insulin)
- AFP (alpha fetoprotein)
- INHA (inhibin subunit alpha)
- SULT2B1 (sulfotransferase family 2B member 1)
- BMP5 (bone morphogenetic protein 5)
- PIGF (phosphatidylinositol glycan anchor biosynthesis class F)
- TGFB1 (transforming growth factor beta 1)
- ENG (endoglin)
- INHBA (inhibin subunit beta A)
- FPR1 (formyl peptide receptor 1)
- IGFBP1 (insulin like growth factor binding protein 1)
- POMC (proopiomelanocortin)
- VPS26C (VPS26 endosomal protein sorting factor C)
- INHBB (inhibin subunit beta B)
- ESR2 (estrogen receptor 2)
- FST (follistatin)
- LRP5 (LDL receptor related protein 5)
- SHBG (sex hormone binding globulin)
- IGFBP5 (insulin like growth factor binding protein 5)
- GLS2 (glutaminase 2)
- CCL18 (C-C motif chemokine ligand 18)
- LGALS13 (galectin 13)
- CSH2 (chorionic somatomammotropin hormone 2)
- CYP11A1 (cytochrome P450 family 11 subfamily A member 1)
- CPA2 (carboxypeptidase A2)
- FSTL3 (follistatin like 3)
- C1GALT1 (core 1 synthase, glycoprotein-N-acetylgalactosamine 3-beta-galactosyltransferase 1)
- CSH1 (chorionic somatomammotropin hormone 1)
- PAX8 (paired box 8)
- PGF (placental growth factor)
- NR5A1 (nuclear receptor subfamily 5 group A member 1)
- ACVR2A (activin A receptor type 2A)
- PROK1 (prokineticin 1)
- PRKAR1A (protein kinase cAMP-dependent type I regulatory subunit alpha)
- PAPPA (pappalysin 1)
- ANO6 (anoctamin 6)
- NODAL (nodal growth differentiation factor)
- INSL3 (insulin like 3)
- ROBO2 (roundabout guidance receptor 2)
- BMPR1A (bone morphogenetic protein receptor type 1A)
- CYP17A1 (cytochrome P450 family 17 subfamily A member 1)
- FLT1 (fms related receptor tyrosine kinase 1)
- C12orf75 (chromosome 12 open reading frame 75)
- IGFBP2 (insulin like growth factor binding protein 2)
- BMPR1B (bone morphogenetic protein receptor type 1B)
- ROBO3 (roundabout guidance receptor 3)
- TGFBR3 (transforming growth factor beta receptor 3)
- USP39 (ubiquitin specific peptidase 39)
- AMH (anti-Mullerian hormone)
- FGA (fibrinogen alpha chain)
- IGSF1 (immunoglobulin superfamily member 1)
- LEFTY2 (left-right determination factor 2)
- PAEP (progestagen associated endometrial protein)
- GNRHR (gonadotropin releasing hormone receptor)
- SAMHD1 (SAM and HD domain containing deoxynucleoside triphosphate triphosphohydrolase 1)
- SCG2 (secretogranin II)
- BMP2 (bone morphogenetic protein 2)
- SLIT1 (slit guidance ligand 1)
- TRIM67 (tripartite motif containing 67)
- LEP (leptin)
- BMP7 (bone morphogenetic protein 7)
- TIMP4 (TIMP metallopeptidase inhibitor 4)
- IGF1 (insulin like growth factor 1)
- LCN2 (lipocalin 2)
- GNRH1 (gonadotropin releasing hormone 1)
- ACVR1B (activin A receptor type 1B)
- VEGFA (vascular endothelial growth factor A)
- SMAD3 (SMAD family member 3)
- IGFBP3 (insulin like growth factor binding protein 3)
- EIF2AK1 (eukaryotic translation initiation factor 2 alpha kinase 1)
- FSHR (follicle stimulating hormone receptor)
- BMP4 (bone morphogenetic protein 4)
